# RPLP1

Organism: Homo sapiens
Source: miEAA, NPInter precursor

microRNAs (7):
hsa-mir-107, hsa-mir-24-1, hsa-mir-29c, hsa-mir-32, hsa-mir-320a, hsa-mir-421, hsa-mir-6838
